Organism: Homo sapiens
Source: MSigDB 2026.2.Hs, GO biological process

Members (28):
PTPRS LATS1 NRXN3 RELN CSMD2 ABI3 CBLN1 LRFN1 C1QL2 PTK2B IL1RAP ZDHHC12 PRICKLE2 GRID2 C1QL3 CASKIN1 NLGN2 NRXN1 LRRTM2 PRICKLE1 NRXN2 SHANK3 IQSEC2 PTEN LRFN4
CRIPT LRRC4B NPTX1

Gene list: GOBP_POSTSYNAPTIC_DENSITY_ASSEMBLY
postsynaptic density assembly
Exact source: GO:0097107
